# mir-103

Organism: Rattus norvegicus
Source: miEAA, miRBase Family precursor

microRNAs (3):
- rno-mir-107
- rno-mir-103-2
- rno-mir-103-1
